# O-succinylbenzoate synthase activity

Organism: Arabidopsis thaliana
Source: Gene Ontology annotations
Aspect: molecular function
Evidence codes: IEA electronic annotation

Catalysis of the reaction: 2-succinylbenzoate + H2O = 2-succinyl-6-hydroxy-2,4-cyclohexadiene-1-carboxylate.

Genes annotated directly (1):
- PHYLLO (2-oxoglutarate decarboxylase/hydro-lyase/magnesium ion-binding protein): enables, IEA

Identifier: GO:0043748
Parent terms: is a hydro-lyase activity
